Fetal Development-L1-Hepatoblasts
Homo sapiens, Enrichr library Azimuth 2023

Set type: marker genes of a cell type
Resource: https://azimuth.hubmapconsortium.org/

Genes (9):
- APOA1 (apolipoprotein A1)
- AHSG (alpha 2-HS glycoprotein)
- AFP (alpha fetoprotein)
- HBG2 (hemoglobin subunit gamma 2)
- HBA1 (hemoglobin subunit alpha 1)
- APOB (apolipoprotein B)
- IGF2 (insulin like growth factor 2)
- APOA2 (apolipoprotein A2)
- SERPINA1 (serpin family A member 1)
